Organism: Saccharomyces cerevisiae S288C
Source: Gene Ontology annotations
Aspect: biological process
Evidence codes: IDA direct assay; IEA electronic annotation; IMP mutant phenotype

Genes annotated directly (7):
- ALK1 (protein kinase ALK1): acts upstream of or within, IMP (part of G2/M transition of mitotic cell cycle) PMID:33585466
- ALK2 (protein kinase ALK2): acts upstream of or within, IMP (part of G2/M transition of mitotic cell cycle) PMID:33585466
- BEM2 (GTPase-activating protein BEM2): involved in, IMP PMID:12145202
- GIN4 (protein kinase GIN4): involved in, IMP PMID:9925642; IEA
- HSL1 (protein kinase HSL1): involved in, IMP PMID:9925642; IEA
- KCC4 (serine/threonine protein kinase): involved in, IMP PMID:9925642; IEA
- SWE1 (tyrosine protein kinase SWE1): involved in, IDA PMID:8930890; IMP PMID:9744879

GO term: mitotic morphogenesis checkpoint signaling
A signaling process that contributes to a mitotic cell cycle checkpoint which delays mitotic onset in response to perturbations that affect cell shape via the actin cytoskeleton, septin organization, small cell size, and/or the extent of membrane growth.
Identifier: GO:0044879
Synonyms: morphogenesis checkpoint; septin checkpoint; signal transduction involved in morphogenesis checkpoint; signal transduction involved in septin checkpoint; signaling cascade involved in morphogenesis checkpoint; signaling cascade involved in septin checkpoint
Parent terms: is a mitotic cell cycle checkpoint signaling
